triiodothyronine
Homo sapiens, Harmonizome dataset GeneRIF Biological Term Annotations

Set type: biological term
Association: gene-biological term associations from literature-supported statements describing functions of genes
Measurement: association by literature curation

Genes (18):
DIO3, IGFBP3, MCL1, DIO2, SLC2A1, SLC16A2, PNPLA3, SLC2A3, AKR1B1, NPPB, CDKN1A, TG, UCP1, THRB, THRA, ENG, PIK3CG, DIO1
